# regulation of cell development

Organism: Sus scrofa
Source: Gene Ontology annotations
Aspect: biological process
Further genes annotated only to more specific terms: 349
Evidence codes: IEA electronic annotation

Any process that modulates the rate, frequency or extent of the progression of the cell over time, from its formation to the mature structure. Cell development does not include the steps involved in committing a cell to a specific fate.

Genes annotated directly (2):
- DUSP10 (dual specificity phosphatase 10): involved in, IEA
- QKI (QKI, KH domain containing RNA binding): involved in, IEA

Identifier: GO:0060284
Parent terms: is a regulation of cell differentiation
Regulates: regulates cell development
Child terms with annotated genes: positive regulation of cell development (186); negative regulation of cell development (98); regulation of skeletal muscle fiber development (8); regulation of neurogenesis (137); negative regulation of respiratory burst involved in inflammatory response (1); regulation of chondrocyte development (3); regulation of establishment of blood-brain barrier (1); regulation of endothelial cell development (11); regulation of cell maturation (16); regulation of hemopoiesis (189); regulation of intestinal epithelial cell development (1); regulation of cardiac myofibril assembly (1); regulation of oogenesis (1); regulation of type B pancreatic cell development (1)
